# Dispanins

Organism: Homo sapiens
Source: HGNC gene groups

This is a family of transmembrane proteins with a common two TM structure. References: PMID:22363774.

Members (14):
IFITM1, IFITM10, IFITM2, IFITM3, IFITM5, PMIS2, PRRT1, PRRT1B, PRRT2, SYNDIG1, SYNDIG1L, TMEM233, TMEM91, TRARG1

Identifier: HGNC group 1600
